ZSCAN10 (zinc finger and SCAN domain containing 10)
Homo sapiens, ChEA3 tissue library, upper GI

Content: genes co-expressed with the factor in samples of this tissue

Co-expressed genes (300):
AC002366.3, CHRNA6, HSPD1P11, CXorf58, HMGN1P38, C12orf56, RP11-471L13.3, CTAGE8, OVOL2, RP11-295P9.2, TMIGD2, SLC9B1, AC073264.10, YES1P1, RP11-374M1.9, TMEM223, DCP1B, RP11-667M19.1, AC005094.2, LYARP1, RBP4, CC2D2B, ZDHHC11, BRCA1, JPH1,
RP11-445P17.5, ZNF491, SCN5A, NADK2, RPSAP6, RP4-583P15.14, RPL21P104, RPS4XP15, NFRKB, TCAP, PBX4, UGT3A1, RPL5P5, LTO1, KATNAL2, ENO4, OTOG, RPL21P5, HSD17B2, RPLP1P13, GPR141, RP11-745A24.2, PRR13P2, HAS3, SEPTIN14,
RPL37AP8, H3C9P, SALL1, FAM124B, CH507-9B2.9, RIBC1, R3HDML, BTN2A2, EID2B, ACAP2, NMNAT1P1, RPS3AP30, RP11-326E7.1, RP11-93K22.1, ZNF333, RP11-278C7.1, RP11-1281K21.10, RPF1, FABP5P10, C2CD4A, ANO9, USP8P1, SKP1P1, FABP5P1, WBP2NL,
ZNF587P1, PTPN2, TCEANC, RP11-252I14.1, TBXAS1, NPM1P13, GTF3C2, PABPC1P11, ZNF717, SUN3, RP11-1319K7.1, RP11-195E2.2, ZNF681, DRG2, LIME1, ZNF701, SKAP2, PARPBP, RP11-382D8.5, EXOSC7, SEL1L2, STAC2, ALG11, CSNK1G2, PRAF2,
CYSLTR2, TAF9B, KCNK12, AC005189.6, U40455.1, RPL23AP83, TOP3BP1, RPS4XP4, IL12RB1, H2AC8, HSBP1L1, TRIAP1, SIGLEC8, RP11-267M23.6, FGD3, EDARADD, UQCC5, UVRAG, GNAI1, VN1R80P, RP11-385J1.3, MERTK, MTERF3, TUBG1, RP11-341D18.6,
PCP2, COPS8, ANKRD20A1, RNF38, DMGDH, FMC1, GHR, HPS4, ZNF439, ARHGEF19, RP11-359H3.1, RPL7AP65, RBM48, PLPPR4, DIPK1C, YTHDC1, SEMA4D, TMED4, USP49, RPSAP70, COQ6, KLF2P4, HMGN3, ARMC2, RPL7P19,
EEF1A1P30, EPB41L2, CNTNAP3B, AC016909.2, RNPS1, SLC25A42, RP1-309K20.6, CTD-2651B20.5, RP11-182J1.14, RFXAP, AC005722.4, MPHOSPH9, RPL7P53, ZNF385D, RP11-466F5.6, PPIAP14, MAPK6P2, NYAP2, RPS10P2, VN2R3P, PRR13, E2F3P2, TCF7L1, RP5-1065J22.2, ZNF766,
CDH18, FOXL2, ACKR2, RP11-57G10.1, COPS7B, SAMD3, OR10AA1P, GARNL3, REDIC1, GOT1L1, DPY19L2, CEP57L1, PPT2, ZNF584, SULT1C5P, ZNF780B, USP9YP3, RPL12P2, H2BC7, FAAH, NAA40, RP11-578F21.1, MBTPS2, FCF1P6, HP,
HOXA2, SPACA7, TRIM66, HOMER2, FOXI3, PMS2, PGM1, CCL2, DMRTA2, FXYD6-FXYD2, NOP16, RP11-360D2.2, C1orf216, C6orf141, NQO2, AGGF1, SRRM3, GRID2, PIGX, RP11-1023L17.2, DNAJC5G, STARD5, ALG3, SMYD2, INSC,
GABRA1, HNRNPA3P9, TTLL10, IMPA1, PEX13, OTOGL, NOS3, RPL7AP26, RP11-216M21.1, CEMP1, PM20D2, GABRB1, SRFBP1, CEP131, NME4, COQ10A, TGS1, LYPD4, EPDR1, RP4-756H11.5, CTD-2086L14.1, ZNF17, RPL23AP46, STKLD1, SPDYE1,
SETP9, LGALS17A, SIMC1, RP11-567M21.3, ANKRD13A, SLC12A8, RPL29P33, CTD-2528L19.3, PRMT8, RPL7P31, CMTM7, METTL4, GPSM3, SUGP1, H2BC21, CEACAM22P, LSM8, SATB2, RP11-644F5.17, TNN, RPL41P2, PGRMC2, AC008280.1, WNK3, PCGF3,
SLC67A1-AS, ISCA2, AC138517.4, ODR4, RPL15, PILRA, ACTR10, PLA2G6, ID2, NPAS2, OPCML, FAM3C, SLC66A3, EIF3J, HSPA8P1, RPL7AP8, RPL12P10, AGO4, ZNF292, NUDT16L1, LIN28B, NUP54, USP51, TTK, TPTE2P6
